Organism: Homo sapiens
Source: Enrichr library DisGeNET
Set type: genes associated with a disease
Resource: https://www.disgenet.org

Genes (10):
- SLC18A2 (solute carrier family 18 member A2)
- SYNJ1 (synaptojanin 1)
- DNAJC6 (DnaJ heat shock protein family (Hsp40) member C6)
- TTC19 (tetratricopeptide repeat domain 19)
- CSF1R (colony stimulating factor 1 receptor)
- SNCA (synuclein alpha)
- KDM5C (lysine demethylase 5C)
- MECP2 (methyl-CpG binding protein 2)
- SOD1 (superoxide dismutase 1)
- L1CAM (L1 cell adhesion molecule)

Set: Gait, Shuffling
